GO term: oxoglutarate dehydrogenase complex
Species: Aspergillus nidulans FGSC A4
Database: Gene Ontology annotations
Description: A multi-enzyme complex that catalyzes the oxidative decarboxylation of alpha-ketoglutarate (also known as 2-oxoglutarate) to form succinyl-CoA. The complex comprises multiple copies of three enzymes referred to as E1, E2 and E3: oxoglutarate dehydrogenase (lipoamide) (E1), dihydrolipoamide S-succinyltransferase (E2) and dihydrolipoamide dehydrogenase (E3). Additional proteins may also be present.
Identifier: GO:0045252
Synonyms: alpha-ketoglutarate dehydrogenase complex; dihydrolipoamide S-succinyltransferase complex; KGDHC
Parent terms: is a tricarboxylic acid cycle heteromeric enzyme complex; is a alpha-ketoacid dehydrogenase complex; is a transferase complex
Aspect: cellular component
Evidence codes: IBA biological aspect of ancestor; IEA electronic annotation

Genes annotated directly (3):
- ANIA_03466 (alpha-ketoglutarate dehydrogenase kgdB): part of, IEA
- ANIA_05753 (alpha-ketoglutarate dehydrogenase subunit KGD4): part of, IBA
- kgd1 (alpha-ketoglutarate dehydrogenase KGD1): part of, IBA; IEA
